# PMC3766266-1476-4598-12-70-S2.xlsx-DePreter 34 Down-Gene ID

Organism: Homo sapiens
Source: Enrichr library Rummagene signatures
Set type: gene sets mined from supplementary tables of open-access papers
Resource: https://rummagene.com/

Labelled down (941):
AASDHPPT ABCB7 ABCE1 ABCF1 ABR ABRAXAS2 ACACA ACAT1 ACO2 ACP1 ACTR3 ACVR1B ACVR2B ADD2 ADGRA3 ADO ADSL AGBL5 AGPAT5 AHCY AIMP2 AKT3 ALG5 ALG9 ALK
ANGEL2 ANKRD28 ANKS1A ANP32A ANP32B ANP32CP APBA2 APEX1 API5 APIP ARHGAP32 ARL6IP1 ARNT2 ASCL1 ASF1A ASNSD1 ASPM ATIC ATP5F1E ATP5F1EP2 ATP5MC2 ATP5MG ATP5MGL ATP5MJ ATP5PB
ATP5PF ATP5PO AURKA AURKB AUTS2 AZIN1 BABAM1 BAG5 BAMBI BANP BARD1 BCCIP BCLAF1 BID BIRC5 BLM BLMH BNIP3 BOP1 BPTF BRD3 BTF3 BUB1B BUB3 BUD23
BZW2 C1QBP CAD CAMKK2 CAMKV CAMLG CAMSAP1 CAND1 CAPRIN1 CBX1 CCDC51 CCDC90B CCNA2 CCNB1 CCNB1IP1 CCNB2 CCND1 CCNI CCT2 CCT3 CCT4 CCT5 CCT6A CCT7 CCT8
CD24 CDC123 CDC20 CDC23 CDC42EP3 CDC45 CDC7 CDCA4 CDK16 CDK19 CDK5R1 CDK5RAP1 CDKN3 CENPA CENPF CENPM CENPN CENPU CEP170 CEP192 CEP68 CERK CETN3 CFAP20 CFDP1
CHCHD2 CHCHD2P9 CHD3 CHEK1 CHERP CHGA CHST10 CHTOP CKAP2 CKB CKS1B CKS2 CLASP1 CLNS1A CLP1 CLPX CNBP CNIH1 CNOT7 COCH COIL COPS3 COX10 COX5A COX6B1
COX7A2L COX7C CPSF6 CREB1 CRKL CRMP1 CS CSDE1 CSE1L CSNK1E CSRP2 CSTF3 CTBP2 CTCF CUEDC2 CUL5 CUX2 CXADR CXXC4 CYREN CYTH2 DARS1 DCLK1 DCTN6 DCTPP1
DCUN1D1 DCX DCXR DDX1 DDX10 DDX11 DDX11L8 DDX12P DDX21 DDX23 DDX39A DDX41 DDX46 DDX47 DDX56 DECR2 DEK DESI2 DET1 DGUOK DHFR DHFR2 DHX15 DHX29 DHX40
DHX9 DIDO1 DKC1 DLG5 DLGAP5 DLK1 DMAC2 DNAAF5 DNAJC9 DNMT3A DPM1 DPYSL2 DROSHA DSCC1 DTL DUSP12 DUSP4 DUT DYNC1I2 DYNLT1 E2F3 EBP ECI1 EEF1A2 EEF1B2
EEF1E1 EHMT2 EIF1B EIF2B2 EIF2S1 EIF3A EIF3B EIF3D EIF3E EIF3F EIF3H EIF3J EIF3L EIF3M EIF4A1 EIF4A2 EIF4A3 EIF4B EIF4EBP1 EIF4ENIF1 EIPR1 ELOC ENAH ENDOG ENO1
ENOX1 ENY2 EPM2AIP1 ERH ERP29 ESD ESPL1 ETFA EXOSC8 EXOSC9 EZH2 F12 FAAP100 FAM168B FAM184A FAM216A FAM32A FANCF FARP1 FASTKD1 FBL FBXO21 FDFT1 FDX1 FEN1
FH FJX1 FKBP3 FNBP1L FOXM1 FRG1 FXYD6 FXYD6P3 FZD2 G3BP1 GAL GAR1 GATA3 GDAP1L1 GGCT GGH GINS1 GINS2 GMNN GMPS GNAI3 GNE GNPAT GOLM1 GPN3
GPX7 GRPEL1 GSE1 GTF2E1 GTF2E2 GTF2IRD1 GTF3A GTF3C2 GTF3C3 GTPBP4 GTPBP8 H1-10 H2AC25 H2AZ1 H2AZ2 HARS2 HAUS4 HBB HBD HDAC2 HDGF HDGFL3 HDHD5 HINT1 HIRIP3
HK2 HLTF HMGA1 HMGB1 HMGB2 HMGB3 HMGN1 HMGN3 HMMR HNRNPA1 HNRNPA1L2 HNRNPA1L3 HNRNPA2B1 HNRNPA3 HNRNPAB HNRNPC HNRNPCL1 HNRNPCL2 HNRNPCL4 HNRNPD HNRNPDL HNRNPH3 HNRNPK HNRNPM HNRNPR
HNRNPU HNRNPUL1 HSBP1 HSPA14 HSPA4 HSPD1 HTATSF1 IARS2 IDH2 IGF2BP3 IGSF3 ILF2 IMMT IMPDH2 ING3 INTS12 INTS13 INTS8 IPO5 IPO7 ISG20L2 ISL1 ITGAE ITGB3BP JADE1
JPT1 KANSL2 KARS1 KAT6B KCNQ2 KDM5B KHDRBS1 KIF11 KIF14 KIF15 KIF18B KIF20A KIF2C KIF4A KIF4B KLHL22 KLHL23 KPNA3 KRT10 LAPTM4B LARP7 LAS1L LBR LDHB LEPROTL1
LETMD1 LIG1 LIN7C LMO3 LPAR2 LRPPRC LRRC49 LSM3 LTA4H LYPLA1 LYRM4 MAB21L1 MACROH2A1 MACROH2A2 MAD2L1 MAEA MANF MAP3K7 MARCHF5 MATR3 MCF2L MCM2 MCM3 MCM4 MCM5
MCM6 MCM7 MCTS1 MDC1 MED1 MED17 MELK METTL22 METTL25B METTL9 MFAP1 MFAP3 MIS12 MIS18A MKI67 MKKS MLH1 MLST8 MMADHC MORC2 MPHOSPH10 MPHOSPH6 MPHOSPH9 MPST MRM2
MRPL15 MRPL16 MRPL18 MRPL3 MRPL39 MRPL42 MRPL46 MRPL9 MRPS17 MRPS2 MRPS30 MRPS31 MRPS35 MSH6 MSRB2 MTA1 MTCH2 MTDH MTFR1 MTG1 MTHFD1 MTHFD2 MTMR1 MTMR2 MXI1
MYBL2 MYCN MYH10 MYL6B MYT1 NAA15 NACA NAE1 NANS NAP1L1 NAP1L3 NARS2 NASP NAT9 NBEA NCAN NCAPG NCBP2 NCBP2L NCK2 NDC80 NDUFA6 NDUFB5 NDUFC2 NDUFC2-KCTD14
NDUFS4 NELFCD NELL2 NEMP1 NETO2 NGDN NIF3L1 NIPSNAP2 NME7 NMU NOAZFP NOC3L NOL11 NOL4 NOLC1 NOP14 NOP53 NPAT NPM1 NPRL2 NREP NRIP1 NSA2 NSD2 NSDHL
NT5DC2 NUBP1 NUCLEOLIN NUDT1 NUDT10 NUDT11 NUP107 NUP153 NUP155 NUP205 NUP37 NUP43 NUP50 NUP54 NUP62 NUP85 NUSAP1 NXT1 ODC1 OLA1 ORC3 ORC4 ORC5 OXCT1 OXSR1
P2RX5 PABPC1 PABPC3 PABPC4 PAFAH1B3 PAICS PAIP1 PAK2 PAPSS1 PATZ1 PBK PCID2 PCLAF PCNA PDHA1 PDIA6 PDS5B PFAS PFDN4 PGK1 PHB2 PHF21A PHGDH PHOX2A PHTF2
PIH1D1 PIMREG PLXNA1 PNN PODXL POGLUT2 POLD1 POLD3 POLE POLR1D POLR3E POLR3K POP7 POSTN PPA1 PPM1A PPM1B PPM1D PPP1CB PPP1CC PPP1R14B PPP2R3C PPP2R5E PPP4C PRC1
PRDX3 PRDX4 PRDX6 PREP PRIM1 PRKRA PRMT1 PRORP PRPF31 PRPF4 PRPF8 PRPSAP2 PRUNE1 PSIP1 PSMA3 PSMA4 PSMB7 PSMD3 PSMG2 PSRC1 PTCD3 PTGES3 PTMA PTOV1 PTS
PTTG1 PTTG2 PTTG3P PUM2 PUS7 PWP1 PWP2 PXDN PXMP2 QPRT R3HDM1 RAB11A RAB33A RAB4A RACGAP1 RACK1 RAD21 RAE1 RAF1 RAN RANBP1 RBBP7 RBFOX2 RBM10 RBM15
RBM34 RBMX RBX1 RCBTB2 RCN2 RCOR1 REXO4 RFC3 RFC4 RFNG RGS12 RMI1 RNASEH1 RNASEH2A RNF113A RNF44 RNF5 RNFT2 RPA3 RPIA RPL10A RPL13 RPL13A RPL14 RPL15
RPL17 RPL22 RPL24 RPL28 RPL30 RPL31 RPL32 RPL34 RPL35A RPL36A RPL39 RPL4 RPL5 RPL6 RPL7 RPL8 RPLP0 RPLP0P6 RPP30 RPS11 RPS12 RPS13 RPS15A RPS16 RPS17
RPS19 RPS2 RPS21 RPS23 RPS24 RPS25 RPS27 RPS3 RPS3A RPS5 RPS6 RPS7 RRM1 RRM2 RRP1B RSL1D1 RSL24D1 RSRC2 RTRAF RUVBL2 RXYLT1 SAC3D1 SACS SAE1 SALL2
SAP30 SCAF8 SCAP SCG3 SEC13 SEC61G SEL1L SEPHS1 SET SETSIP SF3B3 SGF29 SHLD2 SHMT2 SHQ1 SIAH1 SINHCAF SKP2 SLBP SLC20A1 SLC25A3 SLC25A38 SLC25A46 SLC25A5 SLC30A9
SLC38A1 SLC39A4 SLC75A1 SLC7A1 SLC7A5 SLIT3 SMARCA4 SMARCC1 SMARCE1 SMC1A SMC3 SMC4 SMS SNRNP200 SNRNP25 SNRPA SNRPB SNRPB2 SNRPD1 SNRPD2 SNRPE SNRPG SNRPGP15 SNX7 SOX11
SOX4 SPAG5 SPG7 SRPK1 SRRT SRSF1 SRSF2 SRSF3 SRSF6 SRSF7 SRSF9 SS18L1 SS18L2 SSB SSBP1 SSR4 ST13 ST13P4 ST13P5 STAC STAU1 STAU2 STOML2 STRAP SUCLG1
SUMO2 SUZ12 SYNCRIP TACC3 TAF11 TAF1D TAF4 TAF5 TAF7 TARS1 TBCA TBCC TBCD TBP TCEA1 TCF3 TCP1 TDP1 TENM4 TENT4A TEX10 TFAP2B TFDP1 TFDP3 TFRC
THAP12 THG1L TIAM1 TIMELESS TIMM9 TIPRL TK1 TKT TLK2 TMA7 TMA7B TMEM132A TMEM14A TMEM14B TMEM14C TMEM14DP TMEM14EP TMEM151B TMEM208 TMEM258 TMEM33 TMEM97 TMF1 TMPO TOP1
TOP2A TOP2B TOPBP1 TOR1B TPRKB TPTEP2-CSNK1E TPX2 TRA2B TRAP1 TRIAP1 TRIM24 TRIM28 TRIP13 TRMT11 TRMT5 TSEN34 TSN TSPYL5 TSTD2 TTC3 TTI1 TUBGCP3 TUG1 TWIST1 TXNDC9
TXNL1 TYMS UBE2C UBE2D2 UBE2D3 UBE2E1 UBE2E3 UBE2I UBE3A UBR7 UCK2 UCKL1 UFD1 UFM1 UFSP2 UIMC1 UMPS UNC119B UNG UQCRC1 UQCRC2 UQCRFS1 UQCRFS1P1 URI1 USP1
USP10 USP16 USP22 USP3 USP39 USP7 USPL1 UXT VARS1 VASH1 VBP1 VDAC2 VEZF1 VTI1B WASF1 WDR12 WDR82 XPO1 XPO6 XRCC5 XRCC6 YME1L1 YPEL1 YTHDF1 YWHAE
YWHAQ ZBED5 ZBTB18 ZC3H13 ZC3H4 ZCCHC14 ZDHHC3 ZDHHC6 ZMAT4 ZMYM2 ZNF24 ZNF606 ZNF629 ZNHIT3 ZWILCH ZWINT

Study: PMC3766266
